Disease: autosomal recessive hyper-IgE syndrome 3 with recurrent infections
Species: Rattus norvegicus
Database: Rat Genome Database disease ontology annotations
Description: A hyper IgE syndrome that has material basis in homozygous mutation in the ZNF341 gene on chromosome 20q11.
Identifier: DOID:0080595
Synonyms: HIES3; hyper IgE recurrent infection syndrome 3; hyper-IgE recurrent infection syndrome 3, autosomal recessive; ZNF341-RELATED CONDITION; ZNF341-RELATED DISORDERS
Parent terms: is a autosomal recessive disease; is a hyper IgE syndrome
Evidence codes: ISO sequence orthology

Genes annotated directly (2):
- Dock8 (dedicator of cytokinesis 8): ISO from ClinVar PMID:14722525
- Zfp341 (zinc finger protein 341): ISO from OMIM; ISO from ClinVar PMID:25741868
